TFAP2B (transcription factor AP-2 beta)
Homo sapiens, ChEA3 tissue library, all tissues

Content: genes co-expressed with the factor in samples of this tissue

Co-expressed genes (300):
COPRS, RP11-530N7.2, AC109829.1, CALB2, XRCC3, SBK1, TTC3, AC074141.1, DENND2A, PBX3, DMAC1P1, ASPHD2, CYCSP24, NUDT14, CACNG8, PRRC2C, AC125634.1, RTF1, RIMS2, DUSP16, TMEM116, AC068657.2, KRR1P1, PRDM11, FO538757.2,
BAZ2B, PCDHB7, CTXN2, SOBP, NPDC1, SMARCA4, LLNLF-187D8.1, RP11-673C5.1, PIN4P1, MAP7D1, CELF5, RPL36AP41, TLX3, MYT1, TEX14, CELF6, PEG10, CAMK2N2, NYAP1, NDUFAF6, NEGR1, RP4-682E18.1, ADGRB3, AL022397.1, TAS2R14,
IGLON5, ARL17B, ITSN1, RPL12P20, ATCAY, RPL13AP7, CCDC144A, SYT3, CLEC16A, TRAPPC5, DNAJC5, PPFIA2, GPC2, FRMD4A, VHL, TPCN2, AKAP9, GNAL, PHF21B, PPP2R5B, B3GALT6, EP300, DPYSL3, SUDS3P1, TPSG1,
RP11-374M1.10, AFF2, LY6H, TRIM67, MAB21L3, GALNT13, PCDH19, PCDHB17P, ATP6V1G2, PORCN, KCNA7, SKOR2, AC111200.2, TMC7, ARHGEF33, TDRD3, CTB-159G17.3, LGI2, CACNB3, ZDHHC24, TRNAU1AP, MAPK6P4, KCNH8, UCHL1, ANKS3,
SETD5, NOVA1, EBF4, LMX1B, AC073657.1, TSPYL3, RP3-415N12.1, BEX1, DDAH2, TRAPPC2B, APBB3, PSMC1P5, GRIK1, RP11-367E12.4, PURG, DAPK3, RHOQP3, GTF2IRD1P1, NDUFAB1P1, AC008565.1, FOXRED1, DAW1, NTNG1, RP11-435F13.2, ST8SIA2,
IRX3, VLDLR, GFRA1, HLA-V, ATXN7L3, EPHA8, FKBP1B, MAP6, RP11-74E24.2, SMARCAL1, PPP1R9A, SUZ12P1, CHRNB2, SCN3B, SV2A, TMEM108, OTUB2, RNF208, OPRL1, KIF21A, SCAPER, NACAD, DISP2, AC083899.1, CCDC14,
RHBDF2, NEXN, CASTOR3P, CBLN2, EPHA10, RP11-420C9.1, MATCAP1, CIRBP, RP11-144O23.8, RP11-543B16.1, ADAMTSL3, MAPK10, APC2, RPL17P3, DIPK1B, SPAST, FOXP2, POU4F1, SMIM18, PNMA6A, OLFM1, SYNGR3, ZC3H13, KIF26B, PAK3,
PALM, GPHN, NSG1, CHRNA4, TNRC6C, DRC5, GNG3, KIF1B, NRG3, ARVCF, RP11-562I5.2, TCAF1, SS18L1, NDN, PTPN5, DCAF5, IL19, BEGAIN, NUMBL, SELENOO, TTC39B, SCN9A, CELF3, RP11-40C6.2, NSUN5P2,
ZNF603P, ZNF471, SPIRE2, DIO3, ZNF382, ZNF428, MAPT, TMEM59L, DUSP26, CNRIP1, AL132640.1, RBFOX2, DPF1, PCBP4, DPYSL4, FAM171A2, HPCAL4, ANKRD11, MPPE1, TSHZ1, SPHAR, GFOD2, ENOX1, IGSF3, RP11-311P8.2,
BASP1, RPL23AP32, NDFIP1, C1orf122, GNRHR2, NDUFB1P1, TAF1, SKP1P1, TMEM147, RRN3P3, GAP43, KIAA1549, MEX3A, JPT1, ZNF33A, CA10, NSG2, B4GALNT4, GPR137, TTC9B, TRIB2, FHIT, CCDC144BP, HSPA4, PKIA,
FOLH1B, DCLK2, TCERG1, ZNRF2, GTF2F2, ZNF704, WASH6P, SCN3A, AC005086.2, PHYHD1, STMN4, PITPNA, CARMIL3, CLIP1, RUNDC3A, CRMP1, DCLK1, MSRB2, CACNA2D1, GS1-393G12.13, SLC17A6, RP11-778J16.2, SLC2A11, PDIA2, GREB1L,
RAB3A, FAM229A, BSN, NRP2, LRMDA, DECR2, RPL7P9, LMTK3, CCDC184, SPINK9, NMNAT2, TUBA1A, AC073063.10, IFFO2, TSHZ2, MAGEF1, STX1B, KBTBD11, PLEKHJ1, ROBO2, SEMA6C, UNC13C, TMEM8B, RUNDC3B, ATAT1
